Organism: Rattus norvegicus
Source: Rat Genome Database disease ontology annotations
Evidence codes: IEP expression pattern; ISO sequence orthology

Genes annotated directly (5):
- Abcb1a (ATP binding cassette subfamily B member 1A): treatment, ISO PMID:25217066
- Atp5mc2 (ATP synthase membrane subunit c locus 2): severity, ISO PMID:27441480
- Ccn1 (cellular communication network factor 1): sexual dimorphism, ISO PMID:34597881
- Lgals3 (galectin 3): ISO from CTD PMID:29769800
- Mir208a (microRNA 208a): severity, IEP PMID:32458401

Disease: ST Elevation Myocardial Infarction
A clinical syndrome defined by MYOCARDIAL ISCHEMIA symptoms; persistent elevation in the ST segments of the ELECTROCARDIOGRAM; and release of BIOMARKERS of myocardial NECROSIS (e.g., elevated TROPONIN levels). ST segment elevation in the ECG is often used in determining the treatment protocol (see also NON-ST ELEVATION MYOCARDIAL INFARCTION).
Identifier: DOID:9000740
Synonyms: ST Elevated Myocardial Infarction; STEMI; ST Segment Elevation Myocardial Infarction
Parent terms: is a myocardial infarction
